Gene set: Acyl-CoA oxidase deficiency
Species: Homo sapiens
Database: Enrichr library Rare Diseases AutoRIF ARCHS4 Predictions
Set type: genes associated with a disease
Resource: https://amp.pharm.mssm.edu/geneshot/

Genes (200):
MAN2B1, PNPLA2, MOB3C, ALDH2, CPB2, PON1, DPYS, HAO1, ARHGEF10L, SQSTM1, IFI30, STAB1, C6, HPR, MMP19, GM2A, CD14, UGT1A4, CEBPB, TDO2, AKR1C4, SDS, GRN, CTSD, OGFR,
C9, APOA5, CFHR5, HADHB, CYP2C8, IFNGR2, BAAT, FCGRT, ACAA1, OSCAR, NPC2, ACSL1, METRNL, SIGLEC1, PLEKHO2, HAO2, HSD17B6, MBL2, WDR81, KNG1, ADH1B, OTC, PCK2, SLC22A7, TNIP1,
CLPTM1, CAPG, PLAUR, SLC22A1, GLYCTK, LDHD, ADI1, APOC4-APOC2, TPCN1, GYS2, CTSL, FBP1, ALDH4A1, MAOB, CSF1R, C8A, C2, LAMP1, NINJ1, C8B, TMT1A, GNS, ABCG8, RP5-966M1.6, UGT2B7,
GPX1, G0S2, HEXB, ASAH1, FURIN, SERPINA4, SQOR, GPT, USF2, HPD, TPP1, SLC15A3, ITIH1, ARG1, SEC16B, BHMT2, FTL, SLC2A2, LGMN, SLCO1B1, RAB5C, ESRRA, SPHK1, C1QA, TICAM1,
ANXA11, SDF4, ACSM5, GPR84, CEBPA, CLUH, MAT1A, CYP4A11, PRKCD, EHD1, ADH1A, SLCO2B1, STBD1, BCL3, TOM1, SLC66A2, C1QC, GAA, EMILIN2, GRINA, PPIF, ACADS, MTND4P20, C4BPA, ASL,
PLEKHM2, CFHR2, MMP9, ABHD12, OGDH, ITIH4, H6PD, FLVCR2, SERPINC1, F9, LILRB4, SHMT1, TRIP10, UGT2B4, RAB20, GPX4, RETSAT, NPL, MGAT1, ACP2, AFM, AGPAT2, MAPKAPK2, ORM2, CTSB,
ALAS1, ACSS2, SEPHS2, ANGPTL3, RAB7B, PLG, NR1H3, POR, CTSA, CD163, ABCD1, OSGIN1, ORM1, CD68, PAH, TMEM127, CREG1, TMBIM1, MTARC2, INSIG1, ACP5, UNC93B1, HP, EPHX1, CTSZ,
AGXT, APOC1, NR1I2, NAGLU, HS1BP3, PSAP, PILRA, APOE, PC, ALDH1L1, RILP, VSIG4, SIRPA, DPP7, CYP2C9, RNASE1, HPX, CCR5, CHMP4B, CYP8B1, RXRA, ACADVL, NUCB1, TYMP, CYP27A1
